GOBP_REGULATION_OF_HIPPO_SIGNALING
Homo sapiens, MSigDB 2026.2.Hs, GO biological process

regulation of hippo signaling

Exact source: GO:0035330

Members (48):
- YWHAE (tyrosine 3-monooxygenase/tryptophan 5-monooxygenase activation protein epsilon)
- SIKE1 (suppressor of IKBKE 1)
- SOX11 (SRY-box transcription factor 11)
- PRP4K (pre-mRNA processing factor kinase PRP4K)
- FRMD1 (FERM domain containing 1)
- NF2 (NF2, moesin-ezrin-radixin like (MERLIN) tumor suppressor)
- CIT (citron rho-interacting serine/threonine kinase)
- ARRDC3 (arrestin domain containing 3)
- MOB3B (MOB kinase activator 3B)
- IQCJ-SCHIP1 (IQCJ-SCHIP1 readthrough)
- MAPK14 (mitogen-activated protein kinase 14)
- STK4 (serine/threonine kinase 4)
- STK3 (serine/threonine kinase 3)
- LIMD1 (LIM domain containing 1)
- VCP (valosin containing protein)
- WWC1 (WW and C2 domain containing 1)
- SCHIP1 (schwannomin interacting protein 1)
- MOB4 (MOB family member 4, phocein)
- STRN4 (striatin 4)
- TIAL1 (TIA1 cytotoxic granule associated RNA binding protein like 1)
- AARS1 (alanyl-tRNA synthetase 1)
- MAP4K4 (mitogen-activated protein kinase kinase kinase kinase 4)
- SHANK2 (SH3 and multiple ankyrin repeat domains 2)
- NEK8 (NIMA related kinase 8)
- STRIP1 (striatin interacting protein 1)
- WTIP (WT1 interacting protein)
- CORO7 (coronin 7)
- YAP1 (Yes1 associated transcriptional regulator)
- PPP2CA (protein phosphatase 2 catalytic subunit alpha)
- STRN3 (striatin 3)
- WWC2 (WW and C2 domain containing 2)
- VGLL4 (vestigial like family member 4)
- FRMD6 (FERM domain containing 6)
- SRC (SRC proto-oncogene, non-receptor tyrosine kinase)
- SIRT1 (sirtuin 1)
- PPP2R1A (protein phosphatase 2 scaffold subunit Aalpha)
- PTPN14 (protein tyrosine phosphatase non-receptor type 14)
- MAP2K3 (mitogen-activated protein kinase kinase 3)
- MARK3 (microtubule affinity regulating kinase 3)
- WWC3 (WWC family member 3)
- STRN (striatin)
- SLMAP (sarcolemma associated protein)
- SFN (stratifin)
- AJUBA (ajuba LIM protein)
- STRIP2 (striatin interacting protein 2)
- DLG5 (discs large MAGUK scaffold protein 5)
- PTPN21 (protein tyrosine phosphatase non-receptor type 21)
- NUAK2 (NUAK family kinase 2)
